Organism: Mus musculus
Source: Alliance of Genome Resources curated wild-type expression
Aspect: anatomical structure

Genes expressed here (4):
- Dnmt1 (DNA methyltransferase 1): (TS22, RNA in situ)
- Dnmt3a (DNA methyltransferase 3A): (TS22, RNA in situ)
- Dnmt3b (DNA methyltransferase 3B): (TS22, RNA in situ)
- Kdm1a (lysine (K)-specific demethylase 1A): (TS22, RNA in situ)

Structure: muscle layer of ventral pelvic urethra
Identifier: EMAPA:31576
Parent terms: part of muscle layer of pelvic urethra
